# Leri-Weill dyschondrosteosis

Organism: Homo sapiens
Source: Rat Genome Database disease ontology annotations
Evidence codes: EXP inferred from experiment; IAGP association of genotype and phenotype; ISS sequence or structural similarity

An osteochondrodysplasia characterized by abnormal shortening of the forearms and lower legs, abnormal misalignment of the wrist (Madelung deformity of the wrist), and associated short stature and has material basis in heterozygous defects in the pseudoautosomal genes SHOX or SHOXY or by deletion of the SHOX downstream regulatory domain.

Genes annotated directly (2):
- SHOX (SHOX homeobox): EXP from CTD; IAGP from ClinVar; IAGP from OMIM; 6 more
- SHOX2 (SHOX homeobox 2): ISS from MouseDO

Identifier: DOID:0060847
Synonyms: Leri-Weil syndrome; LWD; Léri-Weill dyschondrosteosis
Parent terms: is a osteochondrodysplasia; is a Growth Disorders
